glucagon receptor binding
Bos taurus, Gene Ontology annotations

Binding to a glucagon receptor.

Identifier: GO:0031769
Parent terms: is a G protein-coupled receptor binding
Aspect: molecular function
Evidence codes: IBA biological aspect of ancestor

Genes annotated directly (2):
- GIP (gastric inhibitory polypeptide): enables, IBA
- GCG (glucagon): enables, IBA
